hsa-miR-4317
Homo sapiens, Enrichr library TargetScan microRNA 2017

Set type: predicted targets of a microRNA
Resource: http://www.targetscan.org/

Genes (1852):
PTGIS, ZNF37A, BAGE5, PCSK6, AZGP1, RHBDD1, S100A7A, RAG1, VPS18, RIOK3, FIGN, PCDH20, MARCHF1, DIP2A, ADCY7, NCAPH, XRCC2, SLC11A2, FKBP9, OCM2, SERTAD2, DIRAS2, ARHGEF7, TCEAL7, HAUS2,
HMOX1, ABHD11, GCM1, NOMO3, SEMA5A, OSGIN2, SLC13A1, FBXO10, TMPRSS13, SYNCRIP, TMEM132E-DT, NIPAL3, ARID5B, CCNQ, MIEN1, ARL17A, ANKIB1, RILPL1, ST18, UBE2QL1, AZI2, KLHL29, PIK3R6, FSTL1, TLR7,
RIMBP2, P4HA3, SYT2, NAV2, RC3H1, ZNF559-ZNF177, STEAP4, DRC11, TRIM6, ZNF320, NIPBL, JADE1, PDE4C, RASL11B, SYT15, CADM2, NKPD1, PKNOX1, PRDM16, SLC39A1, STXBP5L, CDK16, DPY19L1, CYLD, SECISBP2L,
ARV1, YAF2, APPL1, AREL1, ABR, SRGN, TEN1, ZXDB, KLHL12, DCAF10, IRAK3, RGPD8, RBMS2, ZNF230, RALGPS1, PLS1, GRIA2, ZNF740, PRPS2, ABCD2, RBMXL1, LAIR1, ADTRP, NFIA, ACBD5,
MSH3, DDI1, C22orf46P, LACC1, EXOC3-AS1, SIRPB2, CPEB4, LGI3, PPP2R5C, PROC, TEX15, BDKRB2, TMEM231, PPP1CB, HINT1, AK2, EMP2, GK, DLG3, PHACTR2, KRAS, NWD1, PTPRO, RNF144A, PTPRT,
LOX, SREBF1, CD300E, NSFL1C, TBC1D25, MATN1, LYN, PRKAR1B, SYN2, PIEZO2, MSANTD1, HTR5A, GSTM4, PRKAA1, ANKRD12, PLCB3, CA3, CPLANE1, TP53INP1, JAK1, CCSAP, DHX15, MYOCD, PKP1, NKD1,
FBXW2, INTS6, DDX3X, ELAPOR2, KY, MCTP2, TMEM129, PRH2, EID2B, RBFOX1, CD24, RPS6KL1, CNR1, COG6, ZNF107, ARSD, SLC25A4, RAB15, HPS5, RNF4, CNST, CAB39, ENTPD3, FGF9, RASSF2,
DCAF4L2, KHNYN, TIAL1, AK9, FBXO25, SCN5A, PDSS2, SC5D, BCL2, MEIS1, NAT16, ATP7A, HSPA5, TESMIN, TAPT1, DNAL1, PNMA8A, IL17REL, HPS1, PTAR1, SNX29, PEX12, SLC30A5, TENT5C, KIAA1549,
SGMS1, ZNF362, ARL14, SLC2A6, HACE1, CLN8, FAM53B, SPECC1L, AK1, THBD, PEX10, CCDC174, RAD51B, LPCAT2, SRSF10, ST8SIA4, AKAP6, XKR4, C11orf21, AQP4, SMAD4, GRSF1, RAPGEF1, EMCN, SPATA31D3,
TBC1D8B, AFG2A, SPRED1, LNPK, SLC38A1, RAD18, DSCC1, DRAM1, XDH, ABRA, EP400, PDPN, SLCO1A2, FARP1, LARS2, LTBP2, STXBP5, PAFAH1B2, CARD8, NHS, FAM216B, DLG1, HDLBP, HEMK2, PRKCB,
MANBA, NEK7, RAB3B, FBXO28, GUCY2F, RNF182, BEAN1, MAT1A, ZNF554, ZNF480, PRKD2, IHO1, PHKG2, ZNF530, ULBP1, GRIP1, CERS6, BACH2, CCL18, RNGTT, REXO1L1P, DDX5, CDH6, SGPL1, EIF2AK2,
NT5DC3, ARMC2, TAF1, SCG5, PDE11A, MTPAP, PATE4, MEGF8, NOS1AP, CHCHD7, PPIE, VRTN, RASSF8, DNHD1, FKBP5, HARS2, AP1G1, SERINC5, MPPED2, ZNF248, ZNF770, LRTOMT, FBLN7, MAT2A, POU6F1,
MAP4K3, NRIP3, PLCG2, FMO2, ATP11C, ZBTB38, S100PBP, ZNF780B, TMT1A, KDM6A, ZNF865, KCNS1, DCP2, BHLHE22, LRRC58, DIP2B, AWAT2, GCC2, KLB, ZNF304, MAP4K4, OAS3, MYLK4, PSTPIP2, FAM107B,
C6orf62, EIF5AL1, PAPLN, PILRB, GAB3, CA13, LSMEM1, DPPA5, SP100, TMEM236, TGFA, HTR1F, NMUR2, CCDC185, CBX5, TMPRSS11A, AGGF1, CD2AP, COL18A1, RALGPS2, NEBL, GDF6, RBM26, PLA2G4E, EIF4EBP2,
PLXDC1, RPL15, PARVA, OCM, PIF1, ZMIZ1, IL17RD, SPANXD, FBN3, CRIPTO, CNNM1, SLC9A4, NEIL2, ELFN2, SIGLEC5, SOS1, ABLIM1, TBX15, SLC24A1, TUBB1, LINC02915, CRTC1, CHMP7, ZNF559, AICDA,
SF3B3, TENT5A, PIP4K2B, NKAIN2, ZNF217, MSRB3, FNDC7, MAPK1IP1L, SRP19, MXD3, ATP2B1, ZNF711, GUCD1, SYS1, TMEM151B, RGPD4, PROX1, TLK2, ZNF786, UBA5, TTC39B, HOXD1, PKD2, ZNF317, CASD1,
GLG1, MKX, H2BC21, JMJD8, ARHGAP6, POGLUT1, SRRM1, RNF169, CELSR1, CFAP44, ATE1, MAP9, COX11, B4GALNT2, ZXDA, RALGAPA2, COL12A1, TRL-AAG2-3, KCNAB1, ACER3, NLRC3, ARHGEF16, SLC9A6, CLEC4E, BCL11A,
PDZD2, NIPA1, ATXN3, KCNQ5, GIMAP1, PEX2, SV2B, ACSL6, MCL1, PDPK1, TMEM120B, ITGB3, ARFRP1, ZDHHC21, FGF2, SLC36A1, ZKSCAN5, G2E3, CDH18, PNMA8B, SREK1IP1, PDLIM3, CCER1, ZCCHC2, SNX21,
WIPI1, KCNK17, SHANK2, HADHB, CNPY2, GNL1, GP2, KLHL31, TIGAR, TMEM181, CIT, SDE2, SLC15A2, MCTS1, CNTN4, PCLO, UGT2B7, ZNF468, SLC38A4, FLCN, PMEPA1, SOX1, ST6GAL2, FRMD6, ZNF655,
SSTR2, OCLN, BAIAP3, SYNDIG1L, DTX4, UGT2B10, MFSD1, NFYC, NKX2-5, ABCA5, ZDHHC22, ZMYM5, WNT8B, MARCHF9, DBT, WDCP, STK16, PLXNA2, ISY1-RAB43, ZNF597, SEC14L2, ITGA4, PUM2, ANKRD33B, SLC7A1,
DCC, KLHL5, RASL12, PCBD2, PLAGL2, PPP1R12B, TMEM164, TBC1D24, ARMCX6, CORO1C, SLC41A1, HSPA9, NUCKS1, MYBPHL, BTG2, WRNIP1, PPP3CA, ARPIN-AP3S2, CEP126, NAT8B, MINPP1, PAG1, ATF3, RGPD6, ZNF333,
BAGE3, LRRC8B, CD44, WNK3, SH3GL2, PLEKHA8, NAT8, C5orf63, USP13, SLC35D1, ARHGEF15, IL6R, PHKA2, PSMA5, ZFYVE16, NFE2L3, POU3F2, CMTR2, ANXA7, RAB22A, SELENOI, STRBP, ZNF177, MTCL1, TMEM82,
MID2, EYA4, KCNJ10, GADL1, MINAR1, SLITRK5, EGFL8, MYCBP2, LHCGR, ZNF705A, VENTX, ANKFY1, CYB5D1, TEKT2, AKR1E2, FIP1L1, MMRN2, DGAT2L6, ZNF70, TLR4, RABL3, ELMO1, IDH3A, EXOC2, ECSCR,
CACNA1D, GRIPAP1, TBC1D2B, SGK3, ADCYAP1, MRPS35, CDV3, SLC45A2, EPO, RTL4, TRPA1, KSR2, TMEM207, LIMA1, RCOR1, KCTD9, REXO4, GRPEL2, KLRD1, SLC38A12, CCND2, GRIP2, BCLAF3, FCRLA, CXorf38,
CACNA1E, PRKCA, EVI2A, RNF144B, SPANXC, UBQLN3, PIK3IP1, VANGL2, MTRFR, LILRB5, TRPS1, ZNF17, ORAI2, BRK1, PI15, HNF4A, MUCL3, GDAP2, ACVR2A, WDR17, PCDH15, PDS5B, CNTN3, ARX, PRRC1,
SH3GL3, TMEM47, FAM114A2, TMEM135, RAB17, RAP2B, EGLN2, CRISP2, CCDC170, GEMIN2, RAB11A, DYRK2, GABRA1, KIAA0040, ITPR2, RELL1, JAG1, WDR44, CAPN3, PABIR1, MAPK8IP1, BAIAP2, ZNF331, ST8SIA3, KLF11,
ADD2, ETHE1, KCNA7, PRDX3, ARHGAP11A, KLHL8, KIAA0753, C19orf25, SCN3B, BBOF1, UNC79, TTC39C, TFDP2, MARS2, TCF21, RFLNA, CEP170, GPR180, ADCY2, GABRR1, LGSN, OSTM1, PAPSS2, SLC16A9, TNS1,
PGRMC1, NAA15, ARL16, ZNF492, H2AJ, PRRG4, PAX6, CLYBL, TIMM10B, SKIC3, CTC1, COL22A1, SVIL, PNLIPRP3, TMEM185B, SLC35E3, PADI3, SULT2A1, GOLGB1, AGO1, DNALI1, WSCD2, BCL11B, MYLK3, MBNL3,
SAR1B, SGSH, MAP3K13, ZFP36, SIMC1, INPP4B, GOSR1, COL5A3, TTC4, STARD13, IPCEF1, PAN2, LPIN1, ENDOU, FUT9, MRPL57, DCAF16, CCDC186, RET, ZMYM2, CDC42BPG, CYRIB, ILDR2, ZBTB43, AFF4,
CMTM4, BCAM, ZFTA, KIDINS220, RGMB, GCSAML, CARF, CPM, MLH3, BDH2, RPL37, CFD, ESPNL, ZFP30, ZNF654, NDRG1, KCNQ3, ANTXR1, GOSR2, MAMLD1, TYMSOS, LINC02694, DUSP29, NAB1, GATD1,
SMPX, SLC39A11, LINC01600, NRXN1, TRMT5, PUS7L, TMEM245, MICAL3, FXYD7, MSI1, OPA3, RNF141, OAS2, IGF2BP1, RRN3, GID8, PGM3, CNPY1, ENOX1, DTNA, INSIG1, HSPA13, SGMS2, SCN9A, WFDC8,
CCDC51, ADAM12, EPHB2, IFT38, SLC8B1, MBP, PTGS2, FAM199X, TMEM248, EIF2A, SLC24A4, PRKCI, LRRC73, RNF115, IQSEC1, RGSL1, OR4N4, CYTH4, PPEF2, ZFYVE27, ANK1, ILDR1, CREBRF, NHSL1, WWC1,
ADAMTS6, SRR, MOBP, PIRT, ANKRD35, KCNJ1, BICD2, RHO, RPL22, RAB43, PRKG1, SMG1, ICA1L, ARHGEF5, B3GALNT2, SAP130, CIC, UNKL, PGR, ZNF436, SARM1, ADD1, ALG9, SLC35F1, C18orf63,
HS6ST3, CD274, HAUS6, APOL1, HAPLN1, SELENBP1, SEPHS1, SARNP, C11orf87, NFASC, COPG2, KCNJ3, ZNF275, FAM76A, ZIC3, CD300LD-AS1, CNTNAP3B, TMEM31, EML4, TM2D2, SLC60A1, ING5, ZDHHC6, CNR2, TRAPPC9,
MOSPD2, DDX51, VSTM4, SH3TC2, RNF213, PTGER3, GPR85, PIK3R1, N4BP2, PGP, CPSF7, CPD, SHC3, DHX40, TRIM63, EIF2S3, SEPTIN6, IL12RB2, ST8SIA1, SAMD12, USP49, PLCXD3, ETNK1, PTPRK, LUZP1,
RORC, CEMIP2, TTN, CLIC6, QSOX2, HLA-E, CSRNP3, CXCL12, SLC26A7, ZNF22-AS1, SEC23IP, DGKB, BHMT2, CYP26B1, ASB13, PPM1A, SMIM21, AIPL1, KMO, LRCH1, SLC24A2, SRRM4, TICRR, FAM13B, CD300LB,
CD33, PRAC1, TPX2, GYPA, TMEM192, BRINP1, ATXN7L3, KDELR2, POT1, MYOF, SLC22A7, ZNF652, MPZL1, CDC23, OPHN1, ACSM5, ZNF512, DNAJC16, ARL1, TOP2A, FKTN, EXOC8, BTBD9, IFIT5, NUMBL,
FYCO1, FAM219A, KCTD2, REV3L, BMF, MMAB, NFIX, LINC02872, ZNF813, RASGRP4, RIN2, APOL3, NCAPG2, MYT1, A1CF, ZBTB8B, KAZN, CNDP2, ITGB8, GABRB2, ZNF3, ELAPOR1, MRTFB, PLAT, POLI,
TRHDE, CTDSPL, TBL2, AP3S2, RGS6, CCDC85A, COL1A1, TBC1D30, MYRF, GEN1, TSGA10, NPTN, RAB34, COL14A1, MMP16, CPAP, GADD45G, CEP44, TGOLN2, GNA13, ZNF831, TCEAL6, CPLX2, ERO1A, CTTNBP2NL,
ZNF572, ICE2, HSPA12B, AK4, TSHZ2, TMED5, LMAN2L, ONECUT2, MACC1, TACC1, CLEC5A, IVD, PDE10A, DVL3, ANKMY2, VASH1, USP48, ARL14EP, SETD5, XPR1, ZNF445, MAGEF1, UBQLN4, AADACL3, PAX3,
SEC24A, GREM2, MAP7, C1QTNF7, CDK13, RGN, SPOPL, BMP6, SZT2, POFUT3, NEK2, PHC3, CNTNAP2, SMG7, MANSC1, DDX3Y, RIPOR1, ZDHHC7, UNC80, RPH3A, TRPC1, MTMR6, POLR2J3, VPS54, SGK1,
DNAJB12, TRIM4, CCN4, LDHA, MC2R, ATP6V1C1, BIN3, LGI2, PAIP2B, ZNF135, MLKL, TENT4B, ZNF514, SPTLC2, NALF2, SUSD1, ZNF148, APOBEC1, PABIR3, FBXO40, INKA2, AARS2, MIB1, ROBO2, LINC03040,
IL16, RRM2B, ABCA1, KCNJ12, SMCR8, DACH2, RTP2, AP1AR, CYP11B2, TAF5L, RGS5, CYYR1, ACKR2, DCLK1, CHML, ORC4, PPP2R5B, NRL, SCGB3A2, TMEM218, TMED3, CHMP4C, SLC30A8, ZNF106, BAIAP2L2,
SLC18A2, ST7L, RNF8, RALA, PLEKHH2, MAP3K12, GBP3, NDUFB4, TSPYL1, STEAP2, MAOA, ZMYND19, ZBTB41, HTR4, PAPPA, SHISA6, NOMO2, SNX9, PDE7A, DCLRE1C, LGALSL, DTD2, UNC119B, CDHR3, PNPT1,
ABL2, STK35, SH3RF1, HTN1, SOFU1, RAPGEF6, FMN1, SESTD1, PODNL1, PHAX, KLF15, SF3A1, STAM, ANKS1A, GIMAP6, SS18, AASDHPPT, ZHX3, LCA5, ATAD2B, PMP22, SLC25A45, PRKAB2, ELOC, ADORA2B,
CCDC88C, PPP1R8, PPP3R2, MRO, MACROH2A1, SLC25A53, ZNF618, LURAP1L, PDIA4, COMT, FHIP2A, BCO2, DRAXIN, CRBN, ZNF664, HTN3, LYSMD4, KCNQ4, CACNA1C, ANLN, INHBB, PRR29, C17orf107, ST8SIA6, IFT43,
TGS1, ADAP2, NCOA7, USP18, ZNF761, CNKSR2, DPY19L3, CD9, RFFL, IFITM10, KLHL2, OXR1, ZSCAN18, IFNAR1, RAB8B, LPP, LRIG1, HCFC1, RAG2, HERPUD1, ZNF490, ZNF586, FOXM1, CACUL1, APOL5,
APOL2, LLPH, SLC25A36, ASAP1, FOXD2, MYH11, TECPR2, MON2, FGD5, MIS12, SPRN, EIF5A2, GREB1, RTL6, HJURP, MBL2, CYTH2, FADS2, STMN1, KLHL4, GPAT4, CHRNB2, GBA1, MAP3K21, CHRNB4,
OPRL1, NOMO1, PCSK5, EXOSC8, LYRM9, ZNF561, SLC7A2, NAPB, GNG7, FAM168B, ZNF365, BOD1L1, GDE1, CFLAR, WDR7, CDC27, SPATA2, ATP6V0E2, TRIM59, ZNF117, TRIM26, GCM2, NECAP2, ZIC4, ZNF208,
FBXO24, CEBPG, KIF1C, BHMT, SLC12A5, ZNF322, TMEM87A, SCAMP1, ZNF343, SULF2, AGPAT3, COL17A1, EEF1A1, CTTN, COL3A1, CHRM2, ZNF200, SLC23A1, STK39, OVOL1, RAB1A, GCNA, TRPM6, SNX13, TCEAL8,
SLC17A5, CCR7, SAA2, FZD4, AGFG1, SETD9, DDX54, RNF170, EOLA1, PLA2G12B, DISC1, MIER3, BCL9L, ALCAM, PTPRG, CREB1, ZNF660, ITGAD, UVRAG, ZNF10, ICOSLG, KCTD17, CCL11, LINC01565, CC2D2A,
STEAP3, EPOR, SCRN1, SDC3, NSMCE3, ST8SIA2, ZFYVE28, ALG10B, AOC3, AGBL4, SESN3, TAS2R13, ASPH, ASB4, CLIC2, UBR1, CACYBP, EFNB1, BTBD7, SEPTIN3, TIMP2, SPATA13, THAP2, GDA, KANSL1L,
DNAJC12, FOXP2, KATNAL2, MTARC1, SYT12, TDRKH, C3orf52, LPL, TUB, SSH1, RSPO2, CYP24A1, ABHD5, PLEKHG2, DUSP8, ALK, MID1, PDE4D, MYH14, EOLA2, MAMDC2, TMOD2, CYP3A4, CREB3L2, ELAVL2,
CCDC122, BAGE2, SACK1A, ARHGEF26, TRIL, CALML4, WNT10A, OPRPN, BDNF, A2ML1, LIN54, LMO4, FNDC3B, BSN, PIK3R5, PLCH1, KLHL42, VNN1, MBTPS2, AGFG2, CASP3, ABAT, TMTC3, SPANXA2, NPAP1,
MASP1, UBFD1, TMEM196, SEC14L3, ZBTB39, IP6K3, SH3KBP1, PDK3, C3orf62, RBMS3, KRT74, SCRN3, SPATA12, CYB561D1, ADAT2, WDR35, CMKLR1, DUXA, ZNF577, ALDH7A1, HHLA2, SLC2A1, NANOS2, KCNH8, PROM1,
SLC8A1, AFF2, SLC66A1LP, APPBP2, PGAP6, ARHGEF39, PPP1R3G, OLFM1, FAABTP, CHST3, GRIA3, PGRMC2, AFAP1, CFAP97D1, MTR, TNFAIP3, ARL6IP5, SRGAP1, MYO5A, TREML2, THEM4, ZNF302, ARHGEF37, CPNE8, PDE5A,
KIAA1143, STK26, RAD23B, KCTD11, SLC9A8, ZNF705D, UQCRB, HMGCS1, RRP15, ZNF714, PRND, MYOC, POLH, MYRIP, MKLN1, KIAA1671, CALN1, SLC1A2, SLC5A8, ALDH4A1, LRP6, ADGRF2P, CACNB1, APRG1, LYNX1,
ABLIM3, CYB5B, FECH, PRSS23, KDM7A, MB, PPM1E, CLEC6A, AMMECR1L, SYT9, UQCRH, NAA50, UPF1, CFAP263, CCDC50, ZNF549, GDPD1, KIF1B, SGCB, SP3, RPRD2, ATG4A, PDGFD, CNP, RAB3A,
NCS1, LINC01588, SEC24D, USP24, PRR23A, KCNC2, C1orf162, CASK, IQCE, EDARADD, SRP9, COLEC10, ARHGAP35, BAG5, ADIG, CEP170B, KRTAP7-1, UNC5C, EFEMP1, ERAP1, DEPDC4, GLYATL1, ZNF28, HK2, APOBEC2,
DDX60L, APLNR, RETSAT, MRPL30, ATXN7, FAM76B, SLC7A11, DNAJC15, AASS, ZNF280B, SPANXB1, CD59, SYTL2, PCDH1, AFF3, PITX2, LILRA6, LSM11, MTERF4, STUM, RNASE12, BMP8A, MICAL2, SLC16A14, FGF7,
GTF2E2, FTSJ1, SLC46A1, CT55, NFAM1, ZNF697, DERL3, PDLIM7, CPOX, FAM177A1, FOSB, ACVR1C, F5, TRA2B, ZNF804A, CNKSR3, ZCCHC10, LRRC47, CTDSP1, PIP4K2A, L1TD1, CCDC71, GFRA1, RPS6KA6, IL2RA,
C9orf50, FOXK1, THBS2, PDLIM5, ZNF347, OPRK1, SYT11, CDC37, PPP5C, MACO1, USO1, SCARF1, PLXNA4, TLR6, ZNF704, UBE2F, GM2A, HIP1, SLC22A9, IFI44L, UBASH3B, SORCS1, PANK3, FBXL5, FGFBP3,
TMEM263, IFNA17, MACIR, SOWAHA, IDI2, BACH1, THUMPD1, ZBTB47, STAC, SETDB2, IRS2, CRISPLD1, TMEM17, TNKS, KCNC4, DAAM2, PEAK1, RGPD5, ARK2C, UBE3A, LIMS1, SIK1, TOB2, CAMTA1, DSEL,
RGL1, TOR4A, TPR, NEFL, ARIH2, PARP9, ARHGEF40, PDK2, NEO1, SLC66A2, FSHB, RAB3GAP1, CYP17A1, NUP85, MTX3, DGAT2, ZBTB3, MYNN, HPS3, FUBP1, LRRIQ3, NPTXR, DNAJB7, MTUS2, SBNO1,
MDM2, DKK1, SYN3, ZNF529, GNAL, SGCD, IGFBP5, GREM1, PKIB, PCDH11Y, RIMS3, MSRA, AP4M1, ERBB4, REPS2, GSG1L, STX6, TAC1, KMT5B, CDCA7, FAM133A, SHC4, CNBD1, FAT3, TMIE,
SELE, SPANXA1, C19orf53, UPP2, HTT, ESR2, ESRRA, C1RL, BET1L, APOL4, RNF41, UBE2B, CAMK1D, HECW1, SPRY3, KCNA1, BMPR1B, CBS, MECP2, ZNF845, DCAF13, NXPE3, KDR, TRADD, SLC2A5,
IPMK, JMY, GDPD5, ERG, RAP2C, PCGF3, GPC6, PGPEP1, ESR1, GALNT7, FAM167A, IFNA10, GANAB, CDK5R1, YIPF6, SLC6A15, SHROOM3, BZW1, TBC1D16, SSRP1, KCNC1, MAP3K9, MTURN, CAMKV, ERICH4,
ZNF624, SCAF11, CEP55, SUPT3H, CCDC198, LRAT, RNLS, ANKH, VEZF1, ZFC3H1, PDXDC1, XYLT1, RRAGD, ZNHIT6, GABRA4, IPO9, ANO1, NFAT5, RPS24, DENND11, PGM1, BRINP3, AUTS2, UGT2B28, RNF38,
ATP6V1A, HMGB3, USHBP1, C1orf21, ZNF860, HEPHL1, SETD7, DCX, ZNF510, NUAK1, SLC5A7, STAU2, COX15, MMP13, CCNF, RAPGEF5, MAP3K2, HEYL, RBM27, INO80D, RBM33, LGALS3BP, FAXC, METTL8, GNG2,
BHLHE40, TMEM45A, LAMC2, GRIK2, ESRP1, NSA2, POPDC1, TOR1AIP2, ZNF253, TGFB3, TUSC3, PPFIA4, ARRB1, TMEM125, IRF4, PTPRJ, PTER, FBXO27, LRRN4CL, MAP2K7, ARHGAP26, ADAM19, NDST3, ZNRF4, MORF4L2,
C8orf44-SGK3, MMP20, MCHR1, CRHR2, HCN4, HIPK2, UBE2W, GALNT13, PLPBP, MSR1, OLA1, ACACA, CAPN6, ZNF410, SEC24C, BAGE4, ARHGAP24, TEX56P, IRS1, CFAP57, SLC12A8, FAM53C, OR12D2, TAFA5, PROSER1,
SCARB2, TFRC, DLX6, MITF, LHFPL2, SCD, SLC4A8, YIPF5, NSD3, ANP32E, SLC33A1, OXCT1, CEP20, ABRACL, UBE2Q2, SNX19, CD55, SRSF1, PRKX, GRM8, PGM2L1, GASK1B, NFATC4, PALM2AKAP2, UTP25,
SH3PXD2A, CDC50B, PCDH11X, SYCE1, XKR5, VMAC, RHPN1, LTO1, SLC16A12, TMC8, GOLPH3L, LONRF2, PAQR8, IKZF1, TET2, APAF1, ENPP3, PRLR, GATAD1, BRF2, ZNF585A, RBM3, LGALS8, C1orf56, AQP1,
KCNMA1, IFT57, TMEM208, VPS4A, PURB, DELE1, FANCC, AMOT, STON1, SP2, GFPT1, WNT7B, POTEM, USP22, EIF1, RTN4RL1, FNBP1L, GPX8, TARDBP, KIF1A, MOAP1, MAN1A2, ANTXR2, PDE4B, MAML3,
AKAP5, CLCN7
